CBX2 (Homo sapiens): relations recorded in curated interaction databases

CBX2 interacts with ANKRD26 (IntAct/BioGRID) [PMID 21282530]; APEX1 (BioGRID) [PMID 34079125]; ASF1A (BioGRID) [PMID 34079125]; BCOR (BioGRID) [PMID 24981860]; BCORL1 (BioGRID) [PMID 24981860]; BMI1 (IntAct/BioGRID) [PMID 19636380, 20601937, 21282530, 22325352, 24457600, 24981860 and 3 more]; BOLL (IntAct/BioGRID) [PMID 32296183]; CBX1 (IntAct/BioGRID) [PMID 26496610]; CBX4 (BioGRID) [PMID 21282530, 22325352, 24981860]; CBX6 (BioGRID) [PMID 24981860]; CBX8 (BioGRID) [PMID 24981860]; CCDC158 (IntAct/BioGRID) [PMID 21282530]; CDC14B (IntAct/BioGRID) [PMID 27880917]; CENPA (BioGRID) [PMID 34079125]; CENPE (IntAct/BioGRID) [PMID 21282530]; CSNK2A1 (IntAct/BioGRID) [PMID 21282530]; CSNK2A2 (IntAct/BioGRID) [PMID 21282530]; CSNK2B (IntAct/BioGRID) [PMID 21282530, 33961781, 35271311]; CYSRT1 (IntAct/BioGRID) [PMID 32296183]; DAXX (BioGRID) [PMID 32395866]; DCAF6 (IntAct/BioGRID) [PMID 21282530]; DDRGK1 (BioGRID) [PMID 32807901]; DHX57 (IntAct/BioGRID) [PMID 25416956, 32296183]; DIS3L2 (IntAct/BioGRID) [PMID 21282530]; DMWD (IntAct) [PMID 32814053].
CBX2 interacts with E2F6 (BioGRID) [PMID 24981860]; EGFR (BioGRID) [PMID 28065597]; FBRS (BioGRID) [PMID 24981860]; FEV (IntAct/BioGRID) [PMID 35140242]; GTF2B (IntAct) [PMID 32814053]; GTF2I (IntAct/BioGRID) [PMID 21282530]; GTF3C3 (IntAct) [PMID 32814053]; H2AC4 (IntAct/BioGRID) [PMID 21282530]; H2AC8 (IntAct/BioGRID) [PMID 21282530]; H2AX (BioGRID) [PMID 21383063]; H2AZ1 (BioGRID) [PMID 35271311]; H2BC10 (IntAct/BioGRID) [PMID 21282530, 25281560, 34079125]; H2BC21 (BioGRID) [PMID 35271311]; H2BC3 (BioGRID) [PMID 21282530]; H2BC4 (IntAct/BioGRID) [PMID 21282530, 25281560, 34079125]; H2BC6 (IntAct/BioGRID) [PMID 21282530, 25281560, 34079125]; H2BC7 (IntAct/BioGRID) [PMID 21282530, 25281560, 34079125]; H2BC8 (IntAct/BioGRID) [PMID 21282530, 25281560, 34079125]; H3-3A (IntAct/DIP/BioGRID) [PMID 18927235, 32395866, 36089195]; H3-3B (IntAct/DIP/BioGRID) [PMID 18927235, 32395866, 36089195]; H3-4 (BioGRID) [PMID 20850016, 21047797]; H3C1 (IntAct/DIP/BioGRID) [PMID 18927235, 25281560, 34079125, 36089195]; H3C10 (IntAct/DIP/BioGRID) [PMID 18927235, 25281560, 34079125, 36089195]; H3C11 (IntAct/DIP/BioGRID) [PMID 18927235, 25281560, 34079125, 36089195]; H3C12 (IntAct/DIP/BioGRID) [PMID 18927235, 25281560, 34079125, 36089195].
CBX2 interacts with H3C13 (IntAct/DIP/BioGRID) [PMID 18927235]; H3C14 (IntAct/DIP/BioGRID) [PMID 18927235]; H3C15 (IntAct/DIP/BioGRID) [PMID 18927235]; H3C2 (IntAct/DIP/BioGRID) [PMID 18927235, 25281560, 34079125, 36089195]; H3C3 (IntAct/DIP/BioGRID) [PMID 18927235, 25281560, 34079125, 36089195]; H3C4 (IntAct/DIP/BioGRID) [PMID 18927235, 25281560, 34079125, 36089195]; H3C6 (IntAct/DIP/BioGRID) [PMID 18927235, 25281560, 34079125, 36089195]; H3C7 (IntAct/DIP/BioGRID) [PMID 18927235, 25281560, 34079125, 36089195]; H3C8 (IntAct/DIP/BioGRID) [PMID 18927235, 25281560, 34079125, 36089195]; H4C1 (IntAct/BioGRID) [PMID 21282530]; H4C11 (IntAct/BioGRID) [PMID 21282530]; H4C12 (IntAct/BioGRID) [PMID 21282530]; H4C13 (IntAct/BioGRID) [PMID 21282530]; H4C14 (IntAct/BioGRID) [PMID 21282530]; H4C15 (IntAct/BioGRID) [PMID 21282530]; H4C16 (IntAct/BioGRID) [PMID 21282530]; H4C2 (IntAct/BioGRID) [PMID 21282530]; H4C3 (IntAct/BioGRID) [PMID 21282530]; H4C4 (IntAct/BioGRID) [PMID 21282530]; H4C5 (IntAct/BioGRID) [PMID 21282530]; H4C6 (IntAct/BioGRID) [PMID 21282530]; H4C8 (IntAct/BioGRID) [PMID 21282530]; H4C9 (IntAct/BioGRID) [PMID 21282530]; HDLBP (BioGRID) [PMID 36244648]; HERC2 (BioGRID) [PMID 25476789].
CBX2 interacts with HMGA1 (BioGRID) [PMID 35271311]; HMGN5 (BioGRID) [PMID 35271311]; KCNE3 (BioGRID) [PMID 33961781]; KDM2B (BioGRID) [PMID 24981860]; KDM3A (IntAct/BioGRID) [PMID 21282530]; KRTAP10-1 (BioGRID) [PMID 25416956]; KRTAP10-3 (BioGRID) [PMID 25416956]; KRTAP10-7 (IntAct/BioGRID) [PMID 25416956]; KRTAP10-9 (IntAct/BioGRID) [PMID 25416956]; KRTAP12-2 (IntAct/BioGRID) [PMID 32296183]; KRTAP12-3 (IntAct/BioGRID) [PMID 32296183]; KRTAP2-3 (IntAct/BioGRID) [PMID 25416956]; KRTAP2-4 (BioGRID) [PMID 25416956]; KRTAP4-12 (IntAct/BioGRID/HPRD) [PMID 16189514]; KRTAP4-4 (IntAct/BioGRID) [PMID 32296183]; L3MBTL1 (IntAct/BioGRID) [PMID 28514442, 33961781]; LMNB1 (IntAct/BioGRID) [PMID 27705803]; MDC1 (IntAct/BioGRID) [PMID 29656893]; MDFI (IntAct/BioGRID/HPRD) [PMID 16189514, 19060904, 32296183]; MEOX2 (BioGRID) [PMID 32296183]; MGA (BioGRID) [PMID 22325352]; MYC (BioGRID) [PMID 36424410]; MYCBP2 (IntAct/BioGRID) [PMID 21282530]; NANOG (BioGRID) [PMID 26687479]; NPM1 (IntAct/BioGRID) [PMID 21282530].
CBX2 interacts with NUFIP2 (IntAct/BioGRID) [PMID 27705803]; NUMA1 (BioGRID) [PMID 35271311]; PARP1 (IntAct/BioGRID) [PMID 21282530, 34079125]; PARP12 (IntAct/BioGRID) [PMID 21282530]; PCGF1 (BioGRID) [PMID 24981860]; PCGF2 (IntAct/BioGRID) [PMID 19636380, 20601937, 22325352, 24981860, 27705803, 28514442 and 2 more]; PCGF3 (BioGRID) [PMID 24981860]; PCGF5 (BioGRID) [PMID 24981860]; PCGF6 (BioGRID) [PMID 24981860]; PHC1 (IntAct/BioGRID) [PMID 22325352, 24981860, 27705803, 28514442, 33961781]; PHC2 (IntAct/BioGRID) [PMID 21282530, 22325352, 24981860, 27705803, 31093962]; PHC3 (IntAct/BioGRID) [PMID 22325352, 24981860, 27705803]; PLCD4 (BioGRID) [PMID 33961781]; POLR1G (BioGRID) [PMID 34079125]; POU5F1 (BioGRID) [PMID 26687479]; PRNP (BioGRID) [PMID 36543142]; PSME3 (IntAct/BioGRID) [PMID 21282530, 26186194, 28514442, 33961781]; RAF1 (BioGRID) [PMID 36244648]; RARA (BioGRID) [PMID 21282530]; RBMY1A1 (IntAct/BioGRID) [PMID 25416956]; RBMY1F (IntAct/BioGRID) [PMID 25416956, 32296183]; RBMY1J (IntAct/BioGRID) [PMID 25416956, 32296183]; RBPMS2 (IntAct/BioGRID) [PMID 32296183]; RING1 (IntAct/BioGRID) [PMID 10369680, 22325352, 24981860, 27705803]; RNF2 (IntAct/DIP/BioGRID) [PMID 18927235, 21282530, 22325352, 24457600, 24981860, 26496610 and 3 more].
CBX2 interacts with RNF213 (IntAct/BioGRID) [PMID 21282530]; RPL7 (IntAct/BioGRID) [PMID 28514442, 33961781]; RYBP (BioGRID/HPRD) [PMID 10369680, 24981860]; SCMH1 (IntAct/BioGRID) [PMID 24981860]; SCML1 (BioGRID) [PMID 22325352, 24981860]; SKP1 (BioGRID) [PMID 24981860]; SNRNP40 (BioGRID) [PMID 37689310]; SOX2 (IntAct/BioGRID) [PMID 23667531]; SPATA7 (IntAct/BioGRID) [PMID 27705803]; SPRED1 (IntAct) [PMID 32814053]; SSRP1 (BioGRID) [PMID 35271311]; TARDBP (IntAct) [PMID 32814053]; TEAD1 (IntAct/BioGRID) [PMID 35140242]; TERF2IP (BioGRID) [PMID 34079125]; TNFRSF1B (BioGRID) [PMID 33961781]; TOP1 (BioGRID) [PMID 35271311]; TOP3B (BioGRID) [PMID 35748872]; TRANK1 (IntAct/BioGRID) [PMID 21282530]; TRIM55 (IntAct/BioGRID) [PMID 31391242]; TRIM63 (IntAct/BioGRID) [PMID 31391242]; USP11 (IntAct) [PMID 20601937]; USP7 (IntAct) [PMID 20601937]; VCL (BIND) [PMID 15163412]; YAF2 (BioGRID) [PMID 24981860]; YARS1 (IntAct) [PMID 32814053].
CBX2 interacts with ZKSCAN7 (IntAct/BioGRID) [PMID 21282530]; ZNF330 (BioGRID) [PMID 34079125].
CBX2 is in a complex with BMI1 (IntAct/CORUM) [PMID 12167701, 14681455, 22325352, 28087428, 34009336, 34680880]; CBX4 (CORUM) [PMID 12167701]; CBX8 (CORUM) [PMID 12167701]; HSPA1A (CORUM) [PMID 12167701]; PCGF2 (IntAct) [PMID 14681455, 22325352, 28087428, 34009336, 34680880]; PHC1 (IntAct/CORUM) [PMID 12167701, 14681455, 22325352, 28087428, 34009336, 34680880]; PHC2 (IntAct/CORUM) [PMID 12167701, 14681455, 22325352, 28087428, 34009336, 34680880]; PHC3 (IntAct/CORUM) [PMID 12167701, 14681455, 22325352, 28087428, 34009336, 34680880]; RING1 (IntAct/CORUM) [PMID 12167701, 14681455, 22325352, 28087428, 34009336, 34680880]; RNF2 (IntAct/CORUM) [PMID 12167701, 14681455, 22325352, 28087428, 34009336, 34680880]; SCMH1 (CORUM) [PMID 12167701]; SMARCA5 (CORUM) [PMID 12167701]; YY1 (CORUM) [PMID 12167701].